Organism: Danio rerio
Source: FishEnrichr library GO Biological Process GeneRIF
Set type: genes linked to the term through PubMed papers that mention both

Genes (9):
192346, aldh1a2, edn1, hand2, leo1, pknox1.2, prdm1a, ptk2ab, uxs1

Gene set: positive regulation of cartilage development (GO:0061036)
